# Col2a1

Organism: Mus musculus
Source: miEAA, miRTarBase mature

microRNAs (2):
mmu-miR-29a-3p, mmu-miR-29b-3p
